# MYOD1 (myogenic differentiation 1)

Organism: Homo sapiens
Source: LncTarD

Targets, other relation (1):
- LncMyoD: Modulates chromatin, interact with protein, cell stemness(+); PMID 33293420
